Organism: Mus musculus
Source: Enrichr library MGI Mammalian Phenotype Level 4 2024
Set type: genes associated with a phenotype
Resource: http://www.informatics.jax.org/

Genes (12):
- Bcl2l1 (BCL2-like 1)
- Ebag9 (estrogen receptor-binding fragment-associated gene 9)
- Flt3l (FMS-like tyrosine kinase 3 ligand)
- HLA-E
- Hnrnpll (heterogeneous nuclear ribonucleoprotein L-like)
- IGHA1
- Il21r (interleukin 21 receptor)
- Il23a (interleukin 23, alpha subunit p19)
- Sh2d1a (SH2 domain containing 1A)
- Tcf7 (transcription factor 7, T cell specific)
- Tnfrsf9 (tumor necrosis factor receptor superfamily, member 9)
- Zbtb46 (zinc finger and BTB domain containing 46)

Gene list: Abnormal Memory T Cell Physiology MP:0008051
